microRNA: gga-miR-6598-5p
Species: Gallus gallus
Database: miRDB v6.0
Method: targets predicted by MirTarget, scored from 50 to 100; a score above 80 is most likely real

Predicted targets, score 80 to 90 (211):
ABCF2, ABCG8, ABHD10, ADAM10, ADIRF, AGFG1, AKIRIN2, AKT3, AMPH, ANKMY2, ANKRD1, ANKRD13C, ANKRD27, ARID4A, ARMH4, ASB10, ATG4B, B3GNT5, BANP, BCLAF3, BMF, CACNA1C, CACNA2D1, CAPN5, CARD19,
CAST, CBP8V2A, CBP8W2A, CBP8W2B, CDKL5, CELF2, CHD1, CHMP7, CLEC16A, CLOCK, CMC4, CNOT7, COL12A1, CP, CPEB2, CUX1, DAGLA, DDHD2, DDX3X, DIAPH2, DNMT3B, DOC2B, DOCK11, DPH3P1, E2F7,
EDEM2, EDIL3, EED, EIF2A, EIF4G2, EIF4H, ERGIC2, EXOSC2, EZH1, FAM162B, FAM168B, FAM26E, FKBP3, FLCN, FNIP2, FPGS, FSTL4, GALNT6, GAREM1, GDE1, GFER, GJC3, GK2, GOLT1B, GPN2,
GPR107, GPR6, GUCY1A2, HELZ, HERC2, HIC2, HLCS, IGSF9B, INO80C, INPP4B, INPP5K, IPO7, IRS2, ITGB3BP, JAKMIP3, KCNH5, KCNQ3, KIAA1958, KLHL21, KPNA3, KSR1, LARP4B, LHX8, LMAN2L, LOC428851,
LYPD6, MAP2K1, MARCHF5, MBTD1, MDM4, MFN2, MICU2, MIPOL1, MNT, MUC27, MVB12B, MXD4, MYO15L, MYO5A, MYORG, NAA60, NADK2, NBEAL1, NENF, NKD1, NKIRAS1, NR4A3, OTUD6A, PDPK1, PDS5A,
PHF6, PI4K2B, PISD, PLCL1, PLEKHO2, PNPLA2, POPDC3, PPM1E, PPP4R3B, PPP6R2, PRDM11, PRKCB, PRKCZ, PRTG, PTPRR, RAB9B, RAD51B, RAP2A, RASSF8, RBM43, RCOR1, RGCC, RGS8, RIC3, RIOK3,
RNF10, RNF216, RNF34, RNMT, SACS, SCOC, SHROOM2, SKIV2L2, SLC25A36, SLC35D1, SLC45A4, SLC4A10, SLIT2, SLITRK1, SMAD7, SNX24, SPOPL, SPRING1, SPRY4, SSH1, SSR1, STAG1, SUDS3, SYNGAP1, TCHP,
TCTE1, TENM1, TFAP2E, TGFBRAP1, TIMM9, TJP1, TLK1, TMEM184B, TMEM55A, TNFAIP3, TPD52L2, TPRG1L, TRIM59, TSHZ1, TSHZ2, TTLL7, UBASH3B, UBE2W, UBXN7, ULK1, UNC5D, USP46, USPL1, VAT1, WASHC4,
XKR6, XKR7, YIPF6, YWHAQ, ZC3HC1, ZCCHC6, ZFPM2, ZMAT3, ZMAT4, ZNF827, ZNRF2

Predicted targets, score 90 to 100 (136):
- AGO1 (argonaute 1, RISC catalytic component)
- NAA50 (N(alpha)-acetyltransferase 50, NatE catalytic subunit)
- COPS2 (COP9 signalosome subunit 2)
- ADGRA2 (adhesion G protein-coupled receptor A2)
- POLR2E (RNA polymerase II subunit E)
- ARRDC4 (arrestin domain containing 4)
- LOC107051846 (uncharacterized LOC107051846)
- STXBP3 (syntaxin binding protein 3)
- CACUL1 (CDK2 associated cullin domain 1)
- MIEF1 (mitochondrial elongation factor 1)
- MAML1 (mastermind like transcriptional coactivator 1)
- MAT1A (methionine adenosyltransferase 1A)
- VEZT (vezatin, adherens junctions transmembrane protein)
- ENDOD1 (endonuclease domain containing 1)
- PRSS23 (protease, serine 23)
- NSMF (NMDA receptor synaptonuclear signaling and neuronal migration factor)
- PPDPFL (pancreatic progenitor cell differentiation and proliferation factor like)
- KIF1B (kinesin family member 1B)
- JAG1 (jagged canonical Notch ligand 1)
- PLPPR4 (phospholipid phosphatase related 4)
- BICD1 (BICD cargo adaptor 1)
- RELN (reelin)
- CAB39 (calcium binding protein 39)
- ZBTB43 (zinc finger and BTB domain containing 43)
- USP6NL (USP6 N-terminal like)
- CBP8X1 (corneous beta protein family 8 subfamily X member 1)
- MOCOS (molybdenum cofactor sulfurase)
- BTRC (beta-transducin repeat containing E3 ubiquitin protein ligase)
- CEP128 (centrosomal protein 128)
- GAS2L3 (growth arrest specific 2 like 3)
- HIF1AN (hypoxia inducible factor 1 alpha subunit inhibitor)
- SLC35A3 (solute carrier family 35 member A3)
- NPAS3 (neuronal PAS domain protein 3)
- SEC24A (SEC24 homolog A, COPII coat complex component)
- PICALM (phosphatidylinositol binding clathrin assembly protein)
- SLC6A20 (solute carrier family 6 member 20)
- LYPD1 (LY6/PLAUR domain containing 1)
- ZNF395 (zinc finger protein 395)
- ARL3 (ADP ribosylation factor like GTPase 3)
- ZFHX4 (zinc finger homeobox 4)
- HGF (hepatocyte growth factor)
- DPP9 (dipeptidyl peptidase 9)
- PHC1 (polyhomeotic homolog 1)
- SIX5 (SIX homeobox 5)
- USP15 (ubiquitin specific peptidase 15)
- CCNF (cyclin F)
- PSMD9 (proteasome 26S subunit, non-ATPase 9)
- TRAPPC8 (trafficking protein particle complex 8)
- FUNDC2 (FUN14 domain containing 2)
- TSPAN17 (tetraspanin 17)
- IGDCC3 (immunoglobulin superfamily DCC subclass member 3)
- LCOR (ligand dependent nuclear receptor corepressor)
- TOMM34 (translocase of outer mitochondrial membrane 34)
- MEGF11 (multiple EGF like domains 11)
- NAT8L (N-acetyltransferase 8 like)
- ARMC1 (armadillo repeat containing 1)
- HBS1L (HBS1 like translational GTPase)
- CBP8Y1 (corneous beta protein family 8 subfamily Y member 1)
- USP3 (ubiquitin specific peptidase 3)
- RAI14 (retinoic acid induced 14)
- DNM3 (dynamin 3)
- XK (XK Kell and VPS13A binding protein)
- ALKBH5 (alkB, alkylation repair homolog 5 (E. coli))
- LIN7C (lin-7 homolog C, crumbs cell polarity complex component)
- SLC26A4 (solute carrier family 26 member 4)
- APCDD1L (APC down-regulated 1 like)
- GGA3 (golgi associated, gamma adaptin ear containing, ARF binding protein 3)
- WDR1 (WD repeat domain 1)
- LYN (LYN proto-oncogene, Src family tyrosine kinase)
- SLC39A3 (solute carrier family 39 member 3)
- ING3 (inhibitor of growth family member 3)
- PLEKHD1 (pleckstrin homology and coiled-coil domain containing D1)
- GNPNAT1 (glucosamine-phosphate N-acetyltransferase 1)
- ANK3 (ankyrin 3)
- KLF4 (Kruppel like factor 4)
- CPEB3 (cytoplasmic polyadenylation element binding protein 3)
- SOCS6 (suppressor of cytokine signaling 6)
- PITPNM2 (phosphatidylinositol transfer protein membrane associated 2)
- KPNA6 (karyopherin subunit alpha 6)
- LOC419409 (Golgi integral membrane protein 4-like)
- SYNRG (synergin gamma)
- G0S2 (G0/G1 switch 2)
- ZBTB38 (zinc finger and BTB domain containing 38)
- CSMD2 (CUB and Sushi multiple domains 2)
- B9D1 (B9 domain containing 1)
- TSLIG3A (tRNA splicing ligase complex subunit 3A)
- ROCK2 (Rho associated coiled-coil containing protein kinase 2)
- RASGRP1 (RAS guanyl releasing protein 1)
- MSMO1 (methylsterol monooxygenase 1)
- CDK6 (cyclin dependent kinase 6)
- TRIM47 (tripartite motif containing 47)
- ACBD5 (acyl-CoA binding domain containing 5)
- APBA1 (amyloid beta precursor protein binding family A member 1)
- STRADB (STE20-related kinase adaptor beta)
- APPBP2 (amyloid beta precursor protein binding protein 2)
- LRIG1 (leucine rich repeats and immunoglobulin like domains 1)
- EMC2 (ER membrane protein complex subunit 2)
- THRB (thyroid hormone receptor beta)
- JAKMIP2 (janus kinase and microtubule interacting protein 2)
- SLC25A46 (solute carrier family 25 member 46)
- RAVER2 (ribonucleoprotein, PTB binding 2)
- DHRS13 (dehydrogenase/reductase 13)
- LGI2 (leucine rich repeat LGI family member 2)
- UBE4B (ubiquitination factor E4B)
- PAK3 (p21 (RAC1) activated kinase 3)
- MYO3AL (myosin IIIA-like)
- CAPN7 (calpain 7)
- SFRP4 (secreted frizzled related protein 4)
- TBPL1 (TATA-box binding protein like 1)
- HACD2 (3-hydroxyacyl-CoA dehydratase 2)
- CDCA4 (cell division cycle associated 4)
- LOC107049580 (bolA-like protein 1)
- CCSAP (centriole, cilia and spindle associated protein)
- ADAM23 (ADAM metallopeptidase domain 23)
- BLMH (bleomycin hydrolase)
- CLCN3 (chloride voltage-gated channel 3)
- RNF111 (ring finger protein 111)
- C1orf21 (C1orf21 homolog)
- KL (klotho)
- XIRP1 (xin actin binding repeat containing 1)
- TTC39A (tetratricopeptide repeat domain 39A)
- DNAJC6 (DnaJ heat shock protein family (Hsp40) member C6)
- CBP8AC1 (corneous beta protein family 8 subfamily AC member 1)
- SMAD7B (SMAD family member 7B)
- ADARB2 (adenosine deaminase, RNA specific B2 (inactive))
- ATP13A3 (ATPase 13A3)
- LURAP1L (leucine rich adaptor protein 1-like)
- ETF1 (eukaryotic translation termination factor 1)
- WAPL (WAPL cohesin release factor)
- SMCHD1 (structural maintenance of chromosomes flexible hinge domain containing 1)
- MTMR3 (myotubularin related protein 3)
- SPRY2 (sprouty RTK signaling antagonist 2)
- RNF38 (ring finger protein 38)
- MTMR6 (myotubularin related protein 6)
- SRP9 (signal recognition particle 9)
- CYB5A (cytochrome b5 type A)

Transcript models since retired from RefSeq, score 80 or more (223):
XM_015292433, XM_015287564, XM_015294096, XM_015288288, XM_015290449, XM_015299634, XM_015279660, XM_015282141, XM_015286157, XM_015286633, XM_015292238, XM_015277399, XM_004943543, XM_004940505, XM_004937722, XM_425161, XM_015278191, XM_015275707, XM_015280996, XM_015291213, XM_015289410, XM_015277659, XM_015292235, XM_015284942, XM_015284940,
XM_015288839, XM_004941735, XM_015284690, XM_015295632, XM_015301134, XM_015277657, XM_015295634, XM_015293413, XM_015290619, XM_004940506, XM_015286547, XM_015278977, XM_015289820, XM_015279393, XM_015287207, XM_015290457, XM_015279402, XM_015289427, XM_418493, XM_015284909, XM_015299237, XM_420182, XM_015295638, XM_015295639, XM_015288805,
XM_015286584, XM_015299096, XM_425857, XM_015279663, XM_015287200, XM_015286510, XM_004949174, XM_015299246, XM_015286507, XM_015295360, XM_015281325, XM_015292438, XM_015299243, XM_415857, XM_015293054, XM_015299233, XM_015292240, XM_001232443, XM_015287202, XM_015278976, XM_015293052, XM_015281364, XM_415406, XM_015294352, XM_015290450,
XM_015299362, XM_015286441, XM_004940617, XM_004943030, XM_015286581, XM_015286473, XM_015286598, XM_001233369, XM_015280480, XM_015275687, XM_015282600, XM_015281796, XM_015286607, XM_015280742, XM_015290144, XM_015295330, XM_015291385, XM_015281326, XM_015276975, XM_015291416, XM_015290140, XM_015302242, XM_004937723, XM_015294047, XM_015291415,
XM_015293415, XM_004936566, XM_015295839, XM_015278979, XM_015293053, XM_004940510, XM_015290456, XM_015279390, XM_015290145, XM_015280325, XM_015278388, XM_015294536, XM_015277124, XM_015295366, XM_015284937, XM_015299635, XM_015281323, XM_015286657, XM_015297420, XM_015290143, XM_015287565, XM_015295840, XM_015289870, XM_015288794, XM_015288456,
XM_015284941, XM_004940502, XM_015299636, XM_015277630, XM_015278708, XM_015283984, XM_015292241, XM_015284939, XM_015293414, XM_015292564, XM_015286558, XM_015300112, XM_015278746, XM_004937731, XM_015292565, XM_015286578, XM_015290455, XM_015299245, XM_015289871, XM_015283536, XM_015283835, XM_015290136, XM_015287588, XM_015286485, XM_015286652,
XM_015290295, XM_015286498, XM_015292561, XM_015288072, XM_015289957, XM_015285599, XM_004940501, XM_015274672, XM_015289428, XM_015278444, XM_015292566, XM_015288066, XM_015295361, XM_015300025, XM_015278981, XM_015296942, XM_015288813, XM_015290147, XM_001235392, XM_015300200, XM_015284938, XM_015287902, XM_015299244, XM_003642768, XM_015275530,
XM_015299375, XM_015292562, XM_003642397, XM_015299376, XM_004945994, XM_015277123, XM_004947583, XM_422601, XM_015280746, XM_015291093, XM_015290534, XM_015290451, XM_015292237, XM_015297451, XM_423779, XM_424842, XM_015295365, XM_015299253, XM_015278297, XM_015291781, XM_015286464, XM_015275602, XM_004940500, XM_015276973, XM_015288799,
XM_015286508, XM_015280094, XM_015280738, XM_015294532, XM_015279819, XM_015287560, XM_015275115, XM_015301230, XM_015276873, XM_425084, XM_015282432, XM_015279713, XM_015290139, XM_015277658, XM_015299258, XM_421181, XM_015286643, XM_004937725, XM_015294314, XM_015292563, XM_015295367, XM_015290453, XM_015283749
